Organism: Xenopus tropicalis
Source: Gene Ontology annotations
Aspect: molecular function
Evidence codes: IBA biological aspect of ancestor; IEA electronic annotation

Genes annotated directly (1):
- LOC100497949: enables, IEA

Genes annotated directly: enables, IEA; IBA (4):
LOC100487949, LOC100488258, taar1, taar3

GO term: trace-amine receptor activity
Combining with a trace amine to initiate a change in cell activity. Trace amines are biogenic amines that are synthesized from aromatic amino acids and are substrates for monoamine oxidase, and are therefore detectable only at trace levels in mammals.
Identifier: GO:0001594
Parent terms: is a G protein-coupled amine receptor activity
